Organism: Homo sapiens
Source: Harmonizome dataset DisGeNET Gene-Disease Associations
Set type: disease
Association: gene-disease associations curated from genetic association studies
Measurement: genetic association by data aggregation from genome-wide association and other genetic association studies

Genes (213):
TGFB1, CASP3, TICAM2, PRKCI, SFTPC, CDH8, TFF2, ABCB1, PRDM14, VANGL2, SPAG11B, VIL1, GAD1, GNAS, MMP7, CA9, TSC2, CACNA1B, LAMA2, MVP, IFNA13, PAK2, HOXD13, S100B, DCTN6,
BECN1, TSC1, LAMA1, MTDH, AQP1, ALDH1A3, ACTRT1, CDX2, HMMR, PSMD9, EPOR, XBP1, PAX8, PAK1, MT-CYB, L1CAM, TPI1, PSMC3IP, CORO1A, HOXA7, HS6ST1, TULP3, TERT, RNASET2, TMED7-TICAM2,
VEGFC, EPCAM, NR5A1, CALB2, PGR, CXCR2, BIRC5, FLT1, WDR1, MT-ND1, RMND1, AMH, CLDN4, ADGRG1, FLCN, MFAP1, CD48, FGF10, IL10, CAV1, IL2, PTH, HNF1B, NLRP3, AVP,
GLUD1, IFNG, SDHC, BIRC3, ABI2, EXOC5, CNTN2, EDN1, ZNRD2, MCPH1, CDKN1C, ARL6IP1, CFTR, MMP9, TMED7, PLXNA2, SLC9A1, PKD1, SST, GPT, SEMA7A, PDCD6IP, MMP2, UGDH, IL5,
ANO1, HS6ST2, FKRP, RET, CCL11, PTCH1, CRP, CLDN3, LAMA3, EPO, TP53, OCRL, IFNA1, PTGES2, RNF43, MMP1, DAG1, SLC12A2, FBLN1, SLC9B2, PGRMC1, SPAG11A, SLC9A3, BRCA1, SELE,
CDC42, KRAS, MINDY4, POMGNT1, KIF3A, HGF, CTNNB1, SCT, CCL5, PAX2, PKHD1, VDAC1, MAGI2, GDNF, MCL1, H6PD, CEACAM5, GFAP, PTGER2, AFP, MYO5B, MXI1, LAMB1, ARSA, POSTN,
IFI27, SMUG1, PGF, CYP19A1, PTGS1, F2RL2, AR, ESR2, PARD3, BCHE, HSPA4, CLDN7, MLC1, CST1, REN, IVL, KIZ, RAG2, PTEN, EGF, MT-CO1, CNTF, EPHA5, DAB2IP, MCF2,
ITPR1, HIF1A, VPS51, VIM, FGF7, TNS1, VEGFA, LGALS4, KRT6A, KRT13, DICER1, MUC5B, TNFRSF11B, KRT17, PECAM1, CUX1, NT5E, GPER1, CAST, PKD2, PRKCSH, MMP13, ICAM1, APRT, MCAT,
TNF, BCL2, DNAJC5, BMI1, SLC16A1, ANGPT2, PRKD1, VCAM1, HSF1, AKAP9, CRYL1, IL4, ATG5

Gene set: Cyst
A body resembling a cyst: as a 1: capsule formed about a minute organism going into a resting or spore stage; also: this capsule with its contents. 2: a resistant cover about a parasite produced by the parasite or the host. (BRENDA Tissue and Enzyme Source Ontology, BTO_0000320)
Link: https://www.disgenet.org/browser/0/1/0/C0010709
